Organism: Homo sapiens
Source: Harmonizome dataset GO Molecular Function Annotations 2015
Set type: molecular function

Genes (18):
- CRIP1 (cysteine rich protein 1)
- FOXC1 (forkhead box C1)
- FOXD1 (forkhead box D1)
- FOXD4 (forkhead box D4)
- FOXI1 (forkhead box I1)
- FOXL1 (forkhead box L1)
- GATA1 (GATA binding protein 1)
- HHEX (hematopoietically expressed homeobox)
- HMGA2 (high mobility group AT-hook 2)
- HMGB1 (high mobility group box 1)
- HMGB2 (high mobility group box 2)
- HMGB3 (high mobility group box 3)
- LEF1 (lymphoid enhancer binding factor 1)
- TERF1 (telomeric repeat binding factor 1)
- TFAM (transcription factor A, mitochondrial)
- TOP2A (DNA topoisomerase II alpha)
- TOP2B (DNA topoisomerase II beta)
- TRERF1 (transcriptional regulating factor 1)

Gene set: dna binding, bending
The activity of binding selectively and non-covalently to and distorting the original structure of DNA, typically a straight helix, into a bend, or increasing the bend if the original structure was intrinsically bent due to its sequence. (Gene Ontology, GO_0008301)
Link: http://amigo.geneontology.org/amigo/term/GO:0008301
